Regulator of calcineurin family (RCAN)
Homo sapiens, HGNC gene groups

The Regulator of calcineurin family act as endogenous inhibitors of calcineurin, a calcium-dependent protein phosphatase. They regulate crucial cellular processes, such as T-cell activation and the NFAT (nuclear factor of activated T-cells) signalling pathway.  The three members of this family, RCAN1, RCAN2 and RCAN3, are paralogs. RCAN1 is located on chromosome 21, and its over expression in Down syndrome contributes to the phenotype. References: PMID:32576715, PMID:24465593.

Identifier: HGNC group 3797

Members (3):
- RCAN1 (regulator of calcineurin 1)
- RCAN2 (regulator of calcineurin 2)
- RCAN3 (regulator of calcineurin 3)
